Organism: Homo sapiens
Source: SMPDB, Enrichment Map gene sets

Genes (8):
GNAQ, GNB1, GNG2, HRH1, ITPR1, NFKB1, PLCB1, PRKCB

Pathway: Methapyrilene H1-Antihistamine Action
Identifier: SMP0058741
